# Anchored component of membrane

Organism: Homo sapiens
Source: Enrichr library Jensen COMPARTMENTS
Set type: proteins located in a subcellular compartment
Resource: http://compartments.jensenlab.org/

Genes (151):
CNTN4, RAET1G, CNTN6, GPIHBP1, SEMA7A, GPC5, ENPP6, CD160, UMOD, ALPI, VNN2, CD59, ALPL, GGT5, CNTFR, LYPD1, LY6G6D, NT5E, LYPD5, XPNPEP2, ITLN1, MDGA2, GML, VNN1, NRN1,
GAD2, HJV, GFRA3, LSAMP, PLET1, RTN4RL1, MMP17, ACHE, BST1, FOLR2, ULBP3, OTOA, CPO, CNTN3, LY6G6C, SMPDL3B, ALPG, EFNA3, TFPI, CEACAM5, DPEP2, SPAM1, GPC6, CD58, CD177,
OPCML, LY6K, LYNX1, MELTF, CEACAM6, GP1BA, PRSS8, LY6L, GPC2, LYPD6B, CA4, GPC3, BST2, GGT7, TNFRSF10C, PRSS21, PRND, GGTLC2, GGT2P, LYPD8, GFRA2, MDGA1, LYPD2, CNTN5, GPC4,
NTM, MSLN, LPL, CD48, NTNG1, EFNA2, CD2, PRSS22, PSCA, TREH, NEGR1, CPM, FOLR1, GPC1, CNTN2, THY1, LY6D, RGMA, TECTB, RTN4R, GAS1, GGT1, CEACAM7, PKHD1, BCAN,
SVIP, GGT6, IZUMO1R, CRIPTO, TECTA, EFNA4, LYPD4, CD55, SPACA4, GGTLC1, OMG, NCAM1, HYAL2, EFNA5, ULBP2, PLAUR, RECK, FCGR3B, LY6E, TEX101, EFNA1, GP2, CNTN1, PRSS42P, ART3,
DPEP1, ART4, GGTLC3, RHBG, CD52, GFRA4, LYPD3, RTN4RL2, ULBP1, PRNP, CD14, SPRN, NRN1L, VNN3P, GFRA1, RGMB, ALPP, ART1, CDH13, RAET1L, CFC1, CD109, LY6H, DPEP3, NTNG2,
MMP25
